Phenotype: decreased compact bone area
Species: Mus musculus
Database: Mouse Genome Informatics, Mammalian Phenotype annotations of single-gene genotypes
Description: reduction in the total amount of cross-sectional area of compact bone tissue
Identifier: MP:0010968
Synonyms: reduced compact bone area
Parent terms: is a abnormal compact bone area
Child terms with annotated genes: decreased femoral compact bone area (5)

Genes whose perturbation gives this phenotype (17):
- Ankrd11 (ankyrin repeat domain 11): Ankrd11<Yod>/Ankrd11<+> PMID:17986521
- Pls3 (plastin 3 (T-isoform)): Pls3<tm1d(EUCOMM)Wtsi>/Pls3<tm1d(EUCOMM)Wtsi> PMID:30204862; Pls3<tm1d(EUCOMM)Wtsi>/Y PMID:30204862
- Runx3 (runt related transcription factor 3): Runx3<tm3.1Yg>/Runx3<tm3.1Yg> PMID:25605327
- Col1a2 (collagen, type I, alpha 2): Col1a2<tm1.1Mcbr>/Col1a2<+> PMID:19594296
- hydro: hydro/? PMID:24227694
- Nlrp3 (NLR family, pyrin domain containing 3): Nlrp3<tm3.1Hhf>/Nlrp3<+> PMID:22558291
- Zfp467 (zinc finger protein 467): Zfp467<tm1.1(KOMP)Vlcg>/Zfp467<tm1.1(KOMP)Vlcg> PMID:33359894
- Ifitm5 (interferon induced transmembrane protein 5): Ifitm5<tm1Pmof>/Ifitm5<tm1Pmof> PMID:28880886
- Pdia3 (protein disulfide isomerase associated 3): Pdia3<Gt(RST613)Byg>/Pdia3<+> PMID:20576531
- Enam (enamelin): Enam<abte>/Enam<+> PMID:22813216
- Fgr (FGR proto-oncogene, Src family tyrosine kinase): Fgr<Mhdaali18>/Fgr<Mhdaali18> PMID:16964445
- Thra (thyroid hormone receptor alpha): Thra<tm2Ven>/Thra<tm2Ven> PMID:11731613; Thra<tm2Ven>/Thra<+> PMID:11731613
- Terc (telomerase RNA component): Terc<tm1Rdp>/Terc<tm1Rdp> PMID:24626990
- Wwox (WW domain-containing oxidoreductase): Wwox<tm2.1Ria>/Wwox<tm2.1Ria> PMID:23254685
- Esr1 (estrogen receptor 1 (alpha)): Esr1<tm1Ksk>/Esr1<tm1Ksk> PMID:10805804; Esr1<tm1.1Lja>/Esr1<+> PMID:16234973; Esr1<tm1.1Lja>/Esr1<tm1.1Mma> PMID:16234973
- Notch2 (notch 2): Notch2<tm1.1Ecan>/Notch2<+> PMID:26627824
- Clcn7 (chloride channel, voltage-sensitive 7): Clcn7<tm1.1Mawa>/Clcn7<+> PMID:28942122

Further genes annotated to more specific terms (4):
- Son (Son DNA binding protein)
- Klf10 (Kruppel-like transcription factor 10)
- Wnt16 (WNT family member 16)
- Ppib (peptidylprolyl isomerase B)
